GRINL1A
Homo sapiens, Enrichr library BioPlex 2017

Set type: proteins that physically interact with the named protein or belong to its complex
Resource: http://bioplex.hms.harvard.edu/

Genes (33):
- AMD1 (adenosylmethionine decarboxylase 1)
- ASB6 (ankyrin repeat and SOCS box containing 6)
- BIN1 (bridging integrator 1)
- CD19 (CD19 molecule)
- COA1 (cytochrome c oxidase assembly factor 1)
- CPNE2 (copine 2)
- DXO (decapping exoribonuclease)
- FTL (ferritin light chain)
- GPN1 (GPN-loop GTPase 1)
- GPN2 (GPN-loop GTPase 2)
- GPN3 (GPN-loop GTPase 3)
- INPPL1 (inositol polyphosphate phosphatase like 1)
- KLHL26 (kelch like family member 26)
- MED21 (mediator complex subunit 21)
- PIH1D1 (PIH1 domain containing 1)
- POLR2A (RNA polymerase II subunit A)
- POLR2B (RNA polymerase II subunit B)
- POLR2C (RNA polymerase II subunit C)
- POLR2D (RNA polymerase II subunit D)
- POLR2E (RNA polymerase II, I and III subunit E)
- POLR2F (RNA polymerase II, I and III subunit F)
- POLR2G (RNA polymerase II subunit G)
- POLR2I (RNA polymerase II subunit I)
- POLR2J (RNA polymerase II subunit J)
- POLR2L (RNA polymerase II, I and III subunit L)
- RECQL5 (RecQ like helicase 5)
- RPAP1 (RNA polymerase II associated protein 1)
- RPAP2 (RNA polymerase II associated protein 2)
- RPRD1A (regulation of nuclear pre-mRNA domain containing 1A)
- RPRD1B (regulation of nuclear pre-mRNA domain containing 1B)
- SSNA1 (SS nuclear autoantigen 1)
- SUPT6H (SPT6 homolog, histone chaperone and transcription elongation factor)
- USP47 (ubiquitin specific peptidase 47)
